Relations of Homo sapiens PRSS2 in curated interaction databases, through Pathway Commons

PRSS2 interacts with APP (HPRD) [PMID 8478942]; ARSK (BioGRID) [PMID 33961781]; BMP1 (BioGRID) [PMID 33961781]; BPI (HPRD) [PMID 11420435]; BTBD1 (BioGRID) [PMID 33961781]; CD8B (BioGRID) [PMID 33961781]; CIDEC (IntAct/BioGRID) [PMID 28514442]; CSN1S1 (BioGRID) [PMID 20304780]; DKK2 (BioGRID) [PMID 33961781]; EZH2 (BioGRID) [PMID 36517590]; FCER1A (BioGRID) [PMID 33961781]; FN1 (IntAct/BioGRID) [PMID 28514442]; FUBP3 (BioGRID) [PMID 33961781]; GDF11 (IntAct/BioGRID) [PMID 28514442]; GLP1R (BioGRID) [PMID 26272612]; GSTT1 (IntAct/BioGRID) [PMID 28514442, 33961781]; HOXA2 (IntAct) [PMID 35016035]; HSPA5 (IntAct/BioGRID) [PMID 28514442]; ITGA4 (IntAct/BioGRID) [PMID 28514442]; KIF20A (BioGRID) [PMID 31586073]; METRN (BioGRID) [PMID 33961781]; MMP9 (HPRD) [PMID 9578462]; POTEF (BioGRID) [PMID 33961781]; PRSS1 (BioGRID) [PMID 33961781]; PRSS3 (BioGRID) [PMID 33961781].
PRSS2 interacts with PYGO1 (IntAct/BioGRID) [PMID 24981860]; RIN3 (BioGRID) [PMID 32552912]; SBDS (BioGRID) [PMID 33961781]; SERPINA1 (HPRD) [PMID 2610933]; SLC35A2 (IntAct/BioGRID) [PMID 28514442, 33961781]; SLCO1A2 (BioGRID) [PMID 33961781]; SLPI (HPRD) [PMID 8573092]; STK24 (IntAct) [PMID 17353931]; SUMF1 (BioGRID) [PMID 33961781]; SYDE1 (IntAct/BioGRID) [PMID 32203420]; TMEM252 (IntAct/BioGRID) [PMID 28514442]; TRIM67 (BioGRID) [PMID 36215168]; TUBB1 (IntAct/BioGRID) [PMID 28514442]; TUBB3 (IntAct/BioGRID) [PMID 28514442]; USP11 (BioGRID) [PMID 33567341].